Organism: Homo sapiens
Source: ChEA3, GTEx co-expression library
Content: the 300 genes whose expression follows the factor's most closely across GTEx samples

Co-expressed genes (300):
ZNF230, RGS18, IL17RA, PLXNC1, AP5B1, EVI2B, RNF149, FCGR2A, TLR1, ST20, TLR8, NCF2, CSF2RB, ADGRE2, FGR, FPR2, ARL11, IGSF6, TLR6, AQP9, HCG27, VIM-AS1, IL10RB, TRIM25, SIRPB2,
PGS1, UBR5-DT, IL18RAP, MAPK14, CYB5R4, PIK3CG, CARD8-AS1, CSF2RA, RASGRP4, ZDHHC18, GPR141, C16orf54, RIPOR2, NAIP, C5AR2, MEFV, P2RY13, ALOX5, TNFRSF10C, CRLF3, APOBEC3A, MSL3, CLEC4A, GPR65, KIAA0825,
SLC22A4, PTPRC, IRAK3, CSF3R, LINC01410, FRAT2, RP2, ST8SIA4, NCF4, CNEP1R1, STX3, LILRA6, CXCR2, SLC12A9, NFAM1, C3orf62, RGS19, MYD88, BIN2, FYB1, GAPT, TLR2, DCP2, DOK3, GCA,
LILRA2, APAF1, SLA, ITGAX, TLR4, LILRB3, RNF24, NLRP12, NLRC4, H3-3A, SRGN, CD53, HCK, LYN, SIGLEC9, TNFSF13B, SIRPB1, PTAFR, TREML2, PELATON, NHSL2, USP15, CD300LF, SELPLG, GMIP,
FPR1, ITGAM, FAM157A, CR1, FAM13A-AS1, XPO6, BST1, ZNF746, CLEC4E, TBXAS1, NUMB, UBXN2B, CKLF, CYTH4, PYGL, MYO1F, ADAM8, GIMAP2, S100Z, HYCC2, SLC31A2, CPPED1, PPP1R3D, S1PR4, MNDA,
OSCAR, LRRC25, MCTP2, KCNH7, CXorf38, GMFG, TLR5, ARHGAP25, DDX60L, FRAT1, IL18R1, PIRAT1, ABTB1, KCNE1, PROK2, VAV1, HRH2, LINC00528, RPS6KA1, ARRB2, APBB1IP, STK17B, STX11, C19orf38, FGD3,
NRBF2, ARHGDIB, JAML, CLEC4D, CLEC7A, SIGLEC5, LILRA1, KCNE3, TLR9, SELL, ICAM3, CXCR1, DHRS13, VNN2, ALPK1, CCR2, NFE2, TMEM260, SNX20, PLBD1, LINC01270, TAS2R40, TYROBP, TASL, TIPE2,
LAPTM5, PEAK3, LCP1, VSIR, REM2, SPI1, CASP8, GPSM3, PIK3R5, ARHGAP9, PSTPIP1, XKR8, LAT2, LITAF, CSGALNACT2, MKNK1-AS1, CEACAM4, JAK3, FUT7, MXD3, IMPDH1, LINC00243, QTGAL, SIGLEC14, SAMSN1,
FFAR2, TMEM71, PHF21A, SMAP2, C1orf162, CDC42SE1, LINC01271, FAM151B, PIK3CD, LUCAT1, THEMIS2, LY96, GLT1D1, FCER1G, ADGRG3, FCGR1BP, IFITM2, TPK1, MILR1, PPM1M, ZNF467, ALOX5AP, ARSG, CCNJL, LINC00937,
TNFSF8, ITGB2, CLEC12A, DPEP2, NMI, CIDEB, CFLAR-AS1, TUBB1, NPL, HLA-C, RNASEL, AOAH-IT1, SOWAHD, CGAS, SLC11A1, ARHGAP27P1, ZNF319, HBB, RARA-AS1, AGO4, DOK1, RGL4, NME8, HCLS1, ARHGAP30,
RHOG, SHKBP1, ADGRE3, FCGR3B, NCF1B, NFE4, WAS, SECTM1, LILRB2, AGTRAP, NCF4-AS1, LINC02285, VCPIP1, LILRA5, CFP, PIK3CD-AS1, GRK6, HPSE, HK3, NCF1C, SLC9A8, CD33, MCEMP1, CASP1, CCR1,
PTPRJ, SLCO4C1, PSMB8-AS1, APOBR, CREB5, CYBC1, RIN3, SIGLEC7, COTL1, IRF2, SDCBP, TREM1, CTBS, CYRIB, IFNAR2, PILRA, LINC01506, KCNJ2, USP3, MSRB1, ARID3A, LPAR2, ALPL, TREML3P, SORL1

Transcription factor: ZBTB34 (zinc finger and BTB domain containing 34)
